Disease: Polydactyly
Species: Homo sapiens
Database: DisGeNET, all sources
UMLS: C0152427
Class: Congenital Abnormality

Score 0.3 or more (117):
- GLI3 (GLI family zinc finger 3)
- KIAA0586 (KIAA0586)
- IFT80 (intraflagellar transport 80)
- HOXD13 (homeobox D13)
- LMBR1 (limb development membrane protein 1)
- GLI2 (GLI family zinc finger 2)
- MKKS (MKKS centrosomal shuttling protein)
- MKS1 (MKS transition zone complex subunit 1)
- DYNC2H1 (dynein cytoplasmic 2 heavy chain 1)
- BBS2 (Bardet-Biedl syndrome 2)
- BHLHA9 (basic helix-loop-helix family member a9)
- BBS4 (Bardet-Biedl syndrome 4)
- B9D1 (B9 domain containing 1)
- BBS10 (Bardet-Biedl syndrome 10)
- BBS1 (Bardet-Biedl syndrome 1)
- EVC (EvC ciliary complex subunit 1)
- LBR (lamin B receptor)
- PIK3CA (phosphatidylinositol-4,5-bisphosphate 3-kinase catalytic subunit alpha)
- SMO (smoothened, frizzled class receptor)
- GDF5 (growth differentiation factor 5)
- OFD1 (OFD1 centriole and centriolar satellite protein)
- EBP (EBP cholestenol delta-isomerase)
- IFT27 (intraflagellar transport 27)
- TRIM32 (tripartite motif containing 32)
- TCTN3 (tectonic family member 3)
- BBS9 (Bardet-Biedl syndrome 9)
- TMEM216 (transmembrane protein 216)
- DYNC2LI1 (dynein cytoplasmic 2 light intermediate chain 1)
- BBS7 (Bardet-Biedl syndrome 7)
- TMEM231 (transmembrane protein 231)
- TTC21B (tetratricopeptide repeat domain 21B)
- CEP290 (centrosomal protein 290)
- ARL6 (ARF like GTPase 6)
- CEP41 (centrosomal protein 41)
- TTC8 (tetratricopeptide repeat domain 8)
- BBS12 (Bardet-Biedl syndrome 12)
- SHH (sonic hedgehog signaling molecule)
- PITX1 (paired like homeodomain 1)
- BMP4 (bone morphogenetic protein 4)
- TWIST1 (twist family bHLH transcription factor 1)
- DYNC2I1 (dynein 2 intermediate chain 1)
- INPP5E (inositol polyphosphate-5-phosphatase E)
- TMEM67 (transmembrane protein 67)
- KIF7 (kinesin family member 7)
- FGFR2 (fibroblast growth factor receptor 2)
- HNRNPK (heterogeneous nuclear ribonucleoprotein K)
- NEK1 (NIMA related kinase 1)
- PTEN (phosphatase and tensin homolog)
- IFT88 (intraflagellar transport 88)
- LZTFL1 (leucine zipper transcription factor like 1)
- MIPOL1 (mirror-image polydactyly 1)
- ALX3 (ALX homeobox 3)
- CCND2 (cyclin D2)
- CENPF (centromere protein F)
- MEGF8 (multiple EGF like domains 8)
- FGF10 (fibroblast growth factor 10)
- FGFR1 (fibroblast growth factor receptor 1)
- FGFR3 (fibroblast growth factor receptor 3)
- GPC3 (glypican 3)
- HOXA13 (homeobox A13)
- LRP4 (LDL receptor related protein 4)
- PDE6D (phosphodiesterase 6D)
- PIK3R2 (phosphoinositide-3-kinase regulatory subunit 2)
- SALL1 (spalt like transcription factor 1)
- SC5D (sterol-C5-desaturase)
- TBX5 (T-box transcription factor 5)
- TBX3 (T-box transcription factor 3)
- TFAP2A (transcription factor AP-2 alpha)
- TFAP2B (transcription factor AP-2 beta)
- WNT7A (Wnt family member 7A)
- ZNF141 (zinc finger protein 141)
- ALMS1 (ALMS1 centrosome and basal body associated protein)
- USP9X (ubiquitin specific peptidase 9 X-linked)
- RBM10 (RNA binding motif protein 10)
- PROM1 (prominin 1)
- IFT140 (intraflagellar transport 140)
- AKT3 (AKT serine/threonine kinase 3)
- CD96 (CD96 molecule)
- SPINT2 (serine peptidase inhibitor, Kunitz type 2)
- PNPLA6 (patatin like domain 6, lysophospholipase)
- KIF3A (kinesin family member 3A)
- CILK1 (ciliogenesis associated kinase 1)
- CEP164 (centrosomal protein 164)
- RPGRIP1L (RPGRIP1 like)
- GRIP1 (glutamate receptor interacting protein 1)
- ARMC8 (armadillo repeat containing 8)
- C2CD3 (C2 domain containing 3 centriole elongation regulator)
- IFT54 (intraflagellar transport 54)
- IFT172 (intraflagellar transport 172)
- NPHP3 (nephrocystin 3)
- TBX22 (T-box transcription factor 22)
- IFT52 (intraflagellar transport 52)
- MBTPS2 (membrane bound transcription factor peptidase, site 2)
- TMEM138 (transmembrane protein 138)
- RAB23 (RAB23, member RAS oncogene family)
- AHI1 (Abelson helper integration site 1)
- SALL4 (spalt like transcription factor 4)
- CC2D2A (coiled-coil and C2 domain containing 2A)
- ALX4 (ALX homeobox 4)
- SMOC1 (SPARC related modular calcium binding 1)
- PORCN (porcupine O-acyltransferase)
- TMEM237 (transmembrane protein 237)
- CPLANE1 (ciliogenesis and planar polarity effector complex subunit 1)
- CSPP1 (centrosome and spindle pole associated protein 1)
- TCTN2 (tectonic family member 2)
- FRAS1 (Fraser extracellular matrix complex subunit 1)
- B9D2 (B9 domain containing 2)
- DDX59 (DEAD-box helicase 59)
- UBE3B (ubiquitin protein ligase E3B)
- IFT43 (intraflagellar transport 43)
- BBS5 (Bardet-Biedl syndrome 5)
- EVC2 (EvC ciliary complex subunit 2)
- CKAP2L (cytoskeleton associated protein 2L)
- CEP120 (centrosomal protein 120)
- HYLS1 (HYLS1 centriolar and ciliogenesis associated)
- DYNLT2B (dynein light chain Tctex-type 2B)
- FREM2 (FRAS1 related extracellular matrix 2)

Score 0.1 to 0.3 (30):
CIBAR1, ZBTB16, WDR35, CREBBP, WNT10B, STAG2, CRMP1, EP300, FBLN1, OTX2, POU1F1, PROP1, PTCH1, PTCH2, HESX1, PUF60, ADNP, TRAPPC3, INTU, SUFU, PIGX, ZSWIM6, TXNDC15, IFT74, CDCA7,
CEP19, LHX4, TSLIG3C, ZDHHC24, LMBR1

Score below 0.1, mostly text-mined (41):
SDCCAG8, DHCR7, GATA6, GLI1, ANPEP, ELN, GPC4, FOXA2, HPD, IL10, KPNA4, SMAD4, MME, PAX6, PCBD1, BRD2, SAG, TGFB1, TGIF1, TULP3, WT1, ZIC2, DYNLL1, CCN6, DKK1,
GGA2, IQCE, FBXW11, PDSS1, AGO2, VSX1, ARMC9, RAB34, TMEM107, DISP1, UCN2, CFAP418, STKLD1, RRDX, RAD21, DEL11P13
